transaminase activity (GO:0008483)
Saccharomyces cerevisiae, YeastEnrichr library GO Molecular Function 2018

Set type: genes annotated to a Gene Ontology molecular function

Genes (17):
AAT1, YER152C, ARO9, SER1, BIO3, ARG8, ABZ1, UGA1, AGX1, HIS5, AAT2, BAT2, CAR2, BAT1, BNA3, ARO8, ALT2
